Relations of Homo sapiens RNF2 in MSigDB transcription factor motif sets, through Pathway Commons

RNF2 has its expression controlled by ELK1; ESRRA; LEF1; MAZ; POU2F1; SP1; TEAD1; TFDP1.